# Myometrial Relaxation and Contraction Pathways(Mus musculus)

Organism: Mus musculus (genes given as human orthologs)
Source: Harmonizome dataset WikiPathways Pathways 2014
Set type: pathway

Genes (151):
YWHAH, RYR3, GNGT1, IGFBP1, ACKR3, ADCY5, ADCY4, ITPR1, ADCY7, NOS1, GRK4, PRKACA, ITPR3, GNG11, CAMK2B, CALCB, CNN1, GNAQ, PKIA, CNN2, ATF6B, OXT, CAMK2G, GRK5, YWHAB,
GNG7, RGS20, RGS9, MAFF, GUCA2A, RGS1, ACTA2, ETS2, GNG8, PRKCI, ADCY3, RGS17, ATF1, IL6, GNG5, GUCA2B, MYLK2, GNB5, RGS2, PRKACB, FOS, RGS14, PRKCA, RYR2, GRK6,
SFN, PRKD1, ITPR2, PRKAR1B, RGS7, PLCD1, RGS10, PRKCH, GNG3, GNAS, IGFBP2, PLCG1, ATP2A2, ACTB, CAMK2D, PRKAR2B, RXFP1, ATF2, YWHAE, RXFP2, ACTC1, GNG12, ACKR5, YWHAZ, ADCY2,
CAMK2A, GNG2, GNB4, CREB3, YWHAG, PRKCE, ADCY8, OXTR, GUCY1A1, PRKCG, GUCY2D, PLCG2, IGFBP4, RGS3, ADM, ADCY1, ADCY9, IGFBP5, CREB1, RYR1, PKIG, CRH, PRKCQ, PRKCB, ARRB2,
LPAR1, PRKCD, SLC8A1, IGFBP3, IGFBP6, NFKB1, NOS3, GNB2, CRCP, PRKCZ, GNG13, RGS18, RGS5, GSTO1, ATF3, DGKZ, ATF4, GNB1, PLCB3, CACNB3, MYL4, ARRB1, RGS11, RAMP1, PRKAR2A,
CORIN, PDE4B, MYL2, GNG4, GABPA, RAMP3, ACTA1, ATP2A3, ATF5, RAMP2, IL1B, PRKAR1A, RGS19, RGS6, GNB3, CRHR1, RLN1, RGS16, ADCY6, JUN, GJA1, ACTG1, GABPB1, PKIB, RGS4,
SP1

Link: http://www.wikipathways.org/instance/WP385_r72108
